# TET1 (tet methylcytosine dioxygenase 1)

Organism: Homo sapiens
Source: GTRD 20.06
Method: at least one ChIP-seq meta-cluster of the factor in the promoter, -1000 to +100 bp from the transcription start site

Bound genes (1427):
ABCB9, ABCD3, ABCF1, ABHD16A, ABHD17B, ABI1, ABRAXAS2, AC006026.3, AC007029.1, AC007375.3, AC008443.3, AC008572.1, AC009133.2, AC009961.1, AC010319.3, AC011450.1, AC011466.1, AC015802.4, AC016027.1, AC016257.1, AC025766.1, AC034102.3, AC044849.1, AC053503.5, AC068205.2,
AC068473.5, AC073389.1, AC073508.3, AC083843.2, AC083880.1, AC087239.1, AC091212.1, AC093904.1, AC097358.2, AC104662.2, AC124254.2, AC125494.1, AC127002.2, AC128709.1, AC134349.1, AC243585.2, AC245052.1, ACADSB, ACAN, ACAP3, ACOT13, ACOT7, ACTN3, ACYP2, ADAT1,
ADGRV1, ADISSP, ADM2, ADPRH, AF129075.2, AFF1, AGA, AGBL3, AGFG2, AGL, AGO2, AGPS, AGPS-DT, AKAP1, AKAP1-DT, AKAP11, AKR1B1, AKT3, AL031665.2, AL031848.2, AL109811.4, AL118558.3, AL137009.1, AL138831.2, AL158151.3,
AL162595.2, AL353708.3, AL596094.1, AL645941.1, ALG10, ALG11, ALKBH3, ALKBH8, AMN, ANAPC5, ANGPTL6, ANKFY1, ANKH, ANKMY1, ANKRD54, ANLN, ANXA4, AP001062.2, AP1B1, AP1G1, APIP, ARF3, ARFGAP2, ARFGAP3, ARHGAP26,
ARHGEF12, ARHGEF3, ARHGEF39, ARHGEF4, ARHGEF4-AS1, ARHGEF40, ARL1, ARL6, ARLN, ARPC4, ARPC4-TTLL3, ARSK, ASH2L, ASIC1, ASXL1, ATE1, ATF2, ATF7, ATF7-NPFF, ATF7IP, ATG16L1, ATP5F1C, ATP5PB, ATP6V1H, ATP7B,
ATP8A2, ATR, AURKAIP1, AURKB, B4GALNT3, BANK1, BANP, BARX1, BARX1-DT, BBX, BCAR3, BCAT2, BCL2L12, BCL6, BCLAF1, BDNF-AS, BEND3, BIRC2, BMS1, BNIP2, BOLA1, BORCS5, BRCC3, BRD2, BRPF1,
BSCL2, BTF3L4, BTG2-DT, BUD13, BUD13-DT, BUD23, BZW1, C14orf39, C17orf75, C19orf47, C1orf105, C1orf74, C20orf96, C2orf42, C5orf22, C5orf24, C5orf52, C6orf89, C9, C9orf85, CA9, CAB39L, CABLES2, CACNB2, CACYBP,
CAD, CALB2, CALCB, CAMLG, CAND1, CAND2, CARD8, CARMIL1, CASC3, CASP9, CBX7, CCDC14, CCDC59, CCDC8, CCDC83, CCNC, CCNG2, CCT7, CCT8, CD37, CDC25A, CDC42BPA, CDC5L, CDC6, CDCA5,
CDCA7, CDH13-AS2, CDK11A, CDK12, CDRT15P3, CENPA, CENPH, CENPU, CENPV, CEP19, CERS2, CFAP206, CFAP410, CFAP418, CFAP77, CFL1, CFLAR, CHAF1A, CHCHD7, CHD7, CHFR, CHRNB4, CHTF18, CHUK, CKAP2,
CKAP2-DT, CLCN3, CLCN7, CLIC4, CLP1, CMAS, CNDP2, CNIH2, CNIH3, CNOT11, CNOT3, CNP, CNPPD1, CNPY2, COA7, COASY, COG2, COIL, COL9A1, COPB2, COPB2-DT, COPG2, COPS2, COPS5, COPS7A,
COPS7B, COPS8, COPS8-DT, COX4I1, COX7B, COXFA4, CPNE4, CPSF2, CPTP, CRBN, CREBZF, CRTC1, CSNK1G1, CSNK1G3, CSPP1, CSTF2T, CTCF, CTDP1, CTH, CTNNA1, CTR9, CTTNBP2, CTTNBP2NL, CUL2, CUL3,
CUL4B, CUX2, CWC22, CYB5D1, CYRIB, CYTH2, DAB2, DAZAP2, DCAF16, DCAF8, DCBLD2, DCDC1, DCPH1, DCTN1, DDIAS, DDX1, DECR2, DENR, DGAT1, DGCR2, DGCR8, DHFR2, DHX15, DHX37, DHX40,
DKKL1, DLG4, DMAP1, DNAAF3, DNAH2, DNAI1, DNAJC24, DNAJC27, DNAJC27-AS1, DNAJC30, DOCK3, DPCD, DPH3, DPP9, DPY19L4, DRC3, DRC4, DRC8, DRC9, DRG2, DROSHA, DSE, DST, DTX4, DUSP28,
DZIP1L, EDA, EDC4, EFHC1, EGFLAM, EHHADH, EIF1AY, EIF2A, EIF2AK3-AS1, EIF2D, EIF3D, EIF4A1, EIF4A2, EIF5, ELAC2, ELK4, ELMOD2, EMC1, EMC1-AS1, EMC8, EME1, EML6, ENKUR, ENOSF1, ENPP3,
ENSG00000130703, ENSG00000141858, ENSG00000141979, ENSG00000144785, ENSG00000166272, ENSG00000167774, ENSG00000176124, ENSG00000176912, ENSG00000196096, ENSG00000196605, ENSG00000212127, ENSG00000213904, ENSG00000213999, ENSG00000224157, ENSG00000224467, ENSG00000224680, ENSG00000226864, ENSG00000227492, ENSG00000227775, ENSG00000228265, ENSG00000228274, ENSG00000228801, ENSG00000229388, ENSG00000229970, ENSG00000230021,
ENSG00000230091, ENSG00000230832, ENSG00000231154, ENSG00000231770, ENSG00000234026, ENSG00000236008, ENSG00000236617, ENSG00000239523, ENSG00000239911, ENSG00000240050, ENSG00000242337, ENSG00000244239, ENSG00000244573, ENSG00000244619, ENSG00000245322, ENSG00000245958, ENSG00000246250, ENSG00000246877, ENSG00000247199, ENSG00000247735, ENSG00000253379, ENSG00000253582, ENSG00000253720, ENSG00000254732, ENSG00000254860,
ENSG00000254929, ENSG00000255104, ENSG00000256028, ENSG00000256632, ENSG00000258325, ENSG00000258653, ENSG00000258924, ENSG00000258982, ENSG00000258999, ENSG00000259467, ENSG00000260519, ENSG00000261029, ENSG00000261067, ENSG00000261202, ENSG00000261459, ENSG00000261487, ENSG00000261886, ENSG00000262633, ENSG00000264443, ENSG00000264772, ENSG00000267001, ENSG00000267110, ENSG00000267125, ENSG00000267314, ENSG00000267321,
ENSG00000267740, ENSG00000268133, ENSG00000269038, ENSG00000269533, ENSG00000269961, ENSG00000270136, ENSG00000270177, ENSG00000271576, ENSG00000271741, ENSG00000271784, ENSG00000271991, ENSG00000272752, ENSG00000272772, ENSG00000272822, ENSG00000272869, ENSG00000272967, ENSG00000273179, ENSG00000273341, ENSG00000273537, ENSG00000275559, ENSG00000277444, ENSG00000277809, ENSG00000279306, ENSG00000279491, ENSG00000279691,
ENSG00000279692, ENSG00000279711, ENSG00000279742, ENSG00000280187, ENSG00000280303, ENSG00000280607, ENSG00000281501, ENSG00000282996, ENSG00000283515, EPB41L2, EPG5, EPHB4, EPS15L1, ERCC6L2, ERCC6L2-AS1, ERGIC2, ERICH6, ERICH6-AS1, ETF1, ETFA, ETHE1, EVX1, EXOC8, EXOSC9, EZR,
FADS2, FAHD1, FAM110B, FAM111A, FAM135A, FAM219A, FAM222A, FAM66C, FANCM, FBXL13, FBXL5, FBXO38, FBXO7, FCSK, FDPS, FEN1, FERRY3, FGD5-AS1, FGD6, FHL1P1, FKBP3, FLJ16779, FMO5, FNDC3A, FNIP2,
FOSB, FOXD1, FOXN2, FOXP4, FOXP4-AS1, FRMD3-AS1, FRYL, FSIP1, FTH1, FUS, FXYD5, G2E3, G6PD, GALK1, GALK2, GALNT13, GALNT17, GAPVD1, GARNL3, GASK1A, GATA4, GATA6, GATA6-AS1, GATAD1, GATAD2A,
GCA, GDI2, GEM, GFM2, GFPT1, GGA3, GINS1, GLOD4, GLRX3, GMPPA, GOSR1, GOSR2, GPATCH4, GPHRA, GPHRB, GPM6A, GPR108, GPR161, GPR6, GPX1, GPX8, GRB2, GRK4, GRM1, GRPEL2,
GSAP, GSEC, GSPT1, GTF2IP12, GTF3C5, GTF3C6, GTPBP3, GYS1, H2AZ1, H2AZ2, H2AZ2-DT, H3C11, H4C12, H4C2, H4C8, HACD2, HAGH, HAND2-AS1, HAPLN4, HAUS2, HDDC2, HDHD2, HECTD3, HERC1, HEXIM1,
HIVEP1, HJURP, HLA-DMA, HMCN1, HMGB3, HMGCS1, HNRNPH1, HNRNPH3, HPSE, HS2ST1, HS6ST3, HSBP1, HSD11B1L, HSPA4, HSPBP1, HUWE1, HYDIN, IBTK, ICA1, IFT25, IFT80, IGSF9, IKBKG, IKZF5, IL23A,
IL5, ILF2, IMMP2L, IMP3, INCA1, ING4, INKA2, INTS11, INVS, IPO9-AS1, IREB2, IRF3, ISOC2, ITFG2, ITFG2-AS1, ITGAE, ITPKA, JAG1, JAKMIP2, JOSD2, KCNN2, KCTD13, KDM1B, KIAA0319L, KIAA0586,
KIAA0753, KIAA0825, KIAA0930, KIAA1586, KIF1C, KIF22, KIF3B, KIN, KIZ, KLHDC10, KLHL3, KLHL8, KYAT1, KYAT3, LACC1, LAMC1, LANCL2, LARP4, LARP7, LCMT1, LCMT1-AS1, LDHA, LETMD1, LHFPL4, LHX1,
LIN7B, LIN7C, LINC00237, LINC01833, LINC01902, LINC02029, LINC02980, LINC03235, LMBRD2, LMX1B, LMX1B-DT, LOC102723971, LOC105372430, LOC105376060, LOC122526780, LOC124903670, LOC124904411, LOC127814295, LOH12CR2, LRP1, LRP6, LRRC28, LRRC42, LRRC57, LRRC8A,
LRRC8E, LRSAM1, LSM2, LSM5, LTBP4, LTV1, LYRM2, MACF1, MAF1, MAGOHB, MAIP1, MALAT1, MANBA, MAP3K13, MAP3K7, MAPK14, MAPK4, MAPKAPK5, MAPKAPK5-AS1, MARCHF7, MATCAP2, MAX, MAZ, MCM6, MCM9,
MCOLN3, MDH2, ME2, MECOM, MED1, MED11, MED21, MED23, MED26, MEMO1, MERTK, MEST, METAP1, METTL25, METTL2B, MFN2, MICOS10, MICOS10-DT, MICOS13, MIDN, MIF4GD, MIF4GD-DT, MIR129-2, MIR2113HG, MIR320A,
MIR3678, MIR3912, MIR3928, MIR4638, MIR4787, MIR5695, MIR6892, MIR933, MIS18BP1, MKKS, MLLT1, MMS22L, MNT, MOB1B, MON2, MORF4L2, MPHOSPH6, MPND, MRM3, MRPL22, MRPL27, MRPL45, MRPL48, MRPL50, MRPL51,
MRPL57, MRPS14, MRPS23, MRPS31, MRPS7, MRTO4, MTCO3P12, MTCP1, MTF2, MTFMT, MTFR1, MTHFD1, MTMR4, MTMR9LP, MTRF1L, MVB12A, MYC, MYEF2, MYL3, MYO3A, MYO9A, MZT2B, NAA35, NAA38, NAE1,
NALF1, NANP, NAP1L4, NATD1, NAV2, NBPF12, NBPF25P, NCAPD2, NCAPD3, NCAPG, NCBP1, NCDN, NCOA4, NDUFA11, NDUFA12, NDUFA7, NDUFAF1, NDUFB1, NDUFB9, NDUFS7, NEDD1, NEK1, NEK2, NEK2-DT, NELFE,
NEMP1, NEO1, NEXN, NFATC2IP, NFE2L2, NFIB, NFIB-AS1, NFKB2, NFU1, NFYA, NFYB, NFYC, NIN, NINL, NKAIN4, NKAPD1, NKTR, NOL11, NOL3, NOL4, NONO, NOP14, NOTCH3, NOX4, NPM1,
NPTN, NPY5R, NR2C1, NR2C2, NR2F2-AS1, NREP, NSA2, NSL1, NSUN3, NTM, NTNG2, NUDT2, NUDT21, NUF2, NUP210, NUP37, OARD1, OCRL, OFD1, OGFOD1, OGFOD2, OIP5-AS1, ONECUT1, ORAI3, OSBPL1A,
OTULINL, OXNAD1, OXR1, PAIP1, PAN2, PANK1, PARAIL, PARP6, PARPBP, PCCB, PCDH9, PCDHGC4, PCED1A, PCMTD1, PCSK7, PCTP, PDCD7, PDE4A, PDE4D, PDE4D-AS1, PDE6D, PDE8A, PDHB, PDHX, PDIA4,
PDLIM7, PDRG1, PDXDC1, PDZD2, PDZD7, PDZRN3, PECR, PELI3, PEX16, PEX26, PFDN4, PFKFB2, PGAP4, PGBD1, PGM1, PHF12, PHRF1, PI4K2A, PIGC, PIGN, PIGX, PIH1D2, PIK3R2, PIK3R3, PIP5KL1,
PIPOX, PITPNC1, PITPNM2, PKIA, PKIB, PLA2G4C, PLAC9, PLAG1, PLD3, PLEKHG2, PLS1, PLSCR2, PMF1, PMF1-BGLAP, POC5, POLA1, POLDIP2, POLE, POLL, POLR1A, POLR3D, POM121, POU4F1, PPCDC, PPFIA2,
PPFIBP1, PPM1G, PPM1K, PPM1K-DT, PPP1CC, PPP1R12A, PPP1R15B, PPP1R35, PPP1R42, PPP2CA, PPP2R3B, PPP4R3B, PPP4R3B-DT, PRDX1, PREX2, PRH1, PRH1-PRR4, PRKAG1, PRKAG2, PRLHR, PROM1, PRPF3, PRPSAP1, PRR4, PRSS35,
PSMC3IP, PSMD5, PSME4, PSMF1, PSTK, PTGES3, PTGR2, PTH1R, PTK2B, PTPN1, PTRH2, PTTG1, PUF60, PURG, PUSL1, PXMP2, PXYLP1, PYROXD1, QRICH1, QRSL1, QTRT1, RAB11FIP4, RAB1A, RAB32, RAB6A,
RAD21, RAD23B, RAD50, RAD51AP1, RAD54L, RAD9A, RALY, RANBP10, RANBP6, RANGAP1, RAP1GAP2, RAPGEF2, RAPGEF6, RASAL2, RASAL2-AS1, RASGEF1B, RASSF1, RBBP9, RBM15, RBM25, RBM39, RBMXL1, RC3H2, RCAN1, RDM1,
RDM1P5, RELCH, REV3L, RFC5, RFESD, RGL2, RGMA, RGS5, RGS9, RHOG, RHOT1, RIBC2, RICTOR, RIPK2, RMDN1, RMND1, RNASEH2C, RNF167, RNF185, RNF187, RNF20, RNF214, RNF225, RNPC3, RNPC3-DT,
RNU5A-8P, RNU6-7, RNVU1-2A, RO60, ROGDI, RPE, RPL10A, RPL12, RPL18A, RPL23A, RPL24, RPL26L1, RPL26L1-AS1, RPL27, RPL29, RPL3, RPL35A, RPL36, RPL5, RPP40, RPRD1A, RPS11, RPS15A, RPS19, RPS24,
RPS26, RPS27, RPS28, RPS3A, RPS4X, RPS6, RPS6KB2, RPS7, RPS9, RPUSD1, RSPH3, RTN4IP1, RTTN, RUFY2, RUVBL2, RWDD1, RXRG, SAC3D1, SAE1, SAMD8, SARAF, SART1, SBNO1, SC5D, SCCPDH,
SCRN2, SDCBP, SDHB, SEC22C, SEC61A1, SEC62, SELENOF, SELENOH, SELENON, SELENOT, SELENOV, SENP8, SERP1, SETDB2, SF1, SF3B5, SFR1, SFXN3, SHARPIN, SHLD3, SHPRH, SIKE1, SIPA1L1, SIRT1, SIX4,
SKA3, SKIC2, SKIC3, SKP2, SLC12A2, SLC12A2-DT, SLC12A8, SLC15A4, SLC17A7, SLC25A11, SLC25A16, SLC25A35, SLC27A6, SLC29A1, SLC35D1, SLC39A3, SLC43A1, SLC50A1, SLCO3A1, SLF1, SLU7, SLX4IP, SMAD4, SMARCA5, SMARCD2,
SMARCE1, SMC1B, SMC4, SMDT1, SMG5, SMIM13, SMIM2-AS1, SMIM20, SMNDC1, SMPD1, SNHG16, SNORA14B, SNORD1C, SNORD42B, SNORD43, SNRNP70, SNRPE, SNX1, SNX10-AS1, SNX11, SNX2, SORD, SOX30, SPAG16, SPAG8,
SPC25, SPDL1, SPNS1, SPRTN, SPTB, SPTLC1, SREK1, SRFBP1, SRP19, SRRM2, SRRM2-AS1, SRSF10, SRSF3, SSBP3, SSH2, SSR1, ST3GAL4, STAG3L5P, STAP2, STARD7, STIL, STK17A, STK40, STMN3, STRIP1,
STRIP2, STX18, STX18-AS1, STX5-DT, STYXL1, SUMO2, SVEP1, SWT1, SYCE2, SYNRG, TAB3, TACO1, TADA1, TADA3, TAF12, TAF7, TAGAP-AS1, TANK, TAOK2, TARDBP, TARS2, TASOR2, TATDN1, TATDN3, TBC1D14,
TBC1D19, TBC1D22B, TBC1D8, TCEANC2, TCF3, TCF4, TDP2, TDRKH, TDRKH-AS1, Telomerase-vert, TERC, TEX9, TFAP2A, TFAP2C, THADA, THAP2, THEM4, THNSL1, THNSL2, TIA1, TIMM22, TIMM9, TIPRL, TJAP1, TLE4,
TLL2, TM9SF4, TMCC2, TMEM115, TMEM120B, TMEM132A, TMEM169, TMEM18, TMEM200C, TMEM209, TMEM217, TMEM222, TMEM237, TMEM254, TMEM258, TMEM266, TMEM33, TMEM38B, TMEM39B, TMEM41B, TMEM59, TMEM79, TMEM9B, TMOD3, TMTC4,
TMX1, TNFRSF11B, TNFRSF21, TNIK, TNPO1, TNRC6A, TNRC6B, TNS3, TOM1L2, TOMM20, TOMM22, TOMM7, TOPBP1, TOR1AIP1, TP53, TP53RK, TPM4, TPMT, TPRKB, TRAF3IP2-AS1, TRAPPC13, TRAPPC2, TRAPPC2B, TRDMT1, TRERF1,
TRIM23, TRIM35, TRIM36, TRIM41, TRIM68, TRIM69, TRIP10, TRMO, TRMT1, TRMT1L, TRPC7, TSC22D2, TSNAXIP1, TSPAN12, TSPAN31, TSPYL1, TSTD2, TTBK1, TTC21B, TTC23, TTC32, TTC7B, TTLL12, TTYH1, TUBB2B,
TUBB4B, TUBG2, TUBGCP5, TXNDC12, TXNDC17, TXNIP, TXNL1, TYRO3, TYW5, TZMP1, UBE2A, UBE2F, UBE2F-SCLY, UBE2I, UBE2Q2, UBR3, UBR4, UBXN4, UCHL1, UCHL1-DT, UCHL5, UCK1, UGP2, UPF3A, UQCC1,
UROD, USP16, USP47, USP54, VDAC3, VEZT, VMA12, VMAC, VMP1, VPS13B, VPS13B-DT, VPS16, VPS26B, VTI1B, WARS1, WARS2, WARS2-AS1, WASHC4, WDR11, WDR11-DT, WDR19, WDR25, WDR26, WDR36, WDR70,
WDR77, WNK3, WNT9B, XPC, XPO1, YBX3, YJU2B, YOD1, YTHDF2, YY1, Y_RNA, Z82244.2, ZBED11, ZBED8, ZBTB35, ZBTB42, ZC3H4, ZCCHC4, ZCCHC8, ZDHHC24, ZEB2, ZEB2-AS1, ZFAND2A, ZFAND2A-DT, ZFAND6,
ZFC3H1, ZFPL1, ZFYVE27, ZGRF1, ZIC4, ZKSCAN2, ZKSCAN2-DT, ZKSCAN5, ZKSCAN7, ZMYM6, ZNF136, ZNF174, ZNF189, ZNF224, ZNF260, ZNF286A, ZNF300, ZNF329, ZNF335, ZNF337-AS1, ZNF410, ZNF487, ZNF529, ZNF529-AS1, ZNF544,
ZNF547, ZNF548, ZNF554, ZNF568, ZNF614, ZNF675, ZNF714, ZNF747-DT, ZNF77, ZNF771, ZNF782, ZNF787, ZNF793, ZNF793-AS1, ZNF805, ZNF829, ZNF839, ZNF850, ZNF850-DT, ZRANB3, ZSCAN23, ZSCAN25, ZSCAN32, ZSWIM4, ZYG11A,
ZYX, ZZZ3
